# Negative Regulation of Alpha-Beta T Cell Differentiation (GO:0046639)

Organism: Homo sapiens
Source: Enrichr library GO Biological Process 2026
Set type: genes annotated to a Gene Ontology biological process
Resource: http://www.geneontology.org/

Genes (9):
CBFB, GLI3, HMGB1, IHH, RUNX1, RUNX3, SLC4A2, SOCS1, ZBTB7B
